WNT2 (Homo sapiens): relations recorded in MSigDB transcription factor motif sets

WNT2 has its expression controlled by ESR1; FOXF2; FOXJ1; FOXO4; FOXQ1; GFI1; IL10; LEF1; MAZ; MEIS1; NFE2L2; NR3C1; PAX4; PAX5; REPIN1; SP1; TGIF1; ZBTB18; ZEB1.